Organism: Xenopus tropicalis
Source: Alliance of Genome Resources disease annotations
Evidence codes: IEA electronic annotation

Associated genes (1):
- gbf1 (golgi brefeldin A resistant guanine nucleotide exchange factor 1): implicated via orthology, IEA based on GBF1 (Hsa)

Disease: Charcot-Marie-Tooth disease dominant intermediate A
A Charcot-Marie-Tooth disease intermediate type that has material basis in variation in the region 10q24.1-q25.1.
Identifier: DOID:0110202
Synonyms: autosomal dominant intermediate Charcot-Marie-Tooth disease type A; axonal Charcot-Marie-Tooth disease, type 2GG; Charcot-Marie-Tooth neuropathy, dominant intermediate A; Charcot-Marie-Tooth neuropathy, type 2GG; CMT2GG; CMTDIA
Parent terms: is a Charcot-Marie-Tooth disease intermediate type; is a autosomal dominant disease
